platelet-derived growth factor receptor binding
Mus musculus, Gene Ontology annotations

Binding to a platelet-derived growth factor receptor.

Identifier: GO:0005161
Synonyms: PDGF receptor binding; PDGFR binding
Parent terms: is a growth factor receptor binding
Aspect: molecular function
Evidence codes: IBA biological aspect of ancestor; IDA direct assay; IEA electronic annotation; ISO sequence orthology; ISS sequence or structural similarity

Genes annotated directly (8):
- Ern1 (endoplasmic reticulum to nucleus signalling 1): enables, IEA; ISO
- Pdgfa (platelet derived growth factor, alpha): enables, ISS; IBA; IEA; ISO
- Pdgfb (platelet derived growth factor subunit B): enables, ISS; IBA; ISO
- Pdgfc (platelet-derived growth factor, C polypeptide): enables, IDA PMID:10806482; IDA PMID:15372073; IBA; IEA; 1 more
- Pdgfd (platelet-derived growth factor, D polypeptide): enables, IBA; ISO PMID:11331882
- Pdgfra (platelet derived growth factor receptor, alpha polypeptide): enables, IEA; ISO
- Pdgfrb (platelet derived growth factor receptor, beta polypeptide): enables, IEA; ISO
- Vegfa (vascular endothelial growth factor A): enables, ISS; IEA; ISO

Genes annotated directly: enables, ISO (6):
- Il1r1 (interleukin 1 receptor, type I)
- Pik3r1 (phosphoinositide-3-kinase regulatory subunit 1)
- Rasa1 (RAS p21 protein activator 1)
- Lyn (Lyn proto-oncogene, Src family tyrosine kinase)
- Ptprj (protein tyrosine phosphatase receptor type J)
- Pten (phosphatase and tensin homolog)
